Disease: genetic disease (part 6 of 9)
Species: Homo sapiens
Database: Rat Genome Database disease ontology annotations
Description: A disease that has material basis in genetic variations in the human genome.
Identifier: DOID:630
Synonyms: genetic diseases; Genetic Disorder; genetic disorders; Hereditary Disease; Hereditary Diseases; HEREDITARY DISORDER
Parent terms: is a Congenital, Hereditary, and Neonatal Diseases and Abnormalities
Child terms with annotated genes: desquamative interstitial pneumonia (1); monogenic disease (4924); hereditary lymphedema (20); telomere biology disorder (1); progressive familial intrahepatic cholestasis (14); chromosomal disease (394); adrenocorticotropic hormone deficiency (2); familial hypertrophic cardiomyopathy (96); polygenic disease (148); Cenani-Lenz syndactyly syndrome (1); advanced sleep phase syndrome 3 (1); age related macular degeneration 8 (1); frontotemporal dementia and/or amyotrophic lateral sclerosis 3 (1); frontotemporal dementia and/or amyotrophic lateral sclerosis 4 (2); atrial heart septal defect 3 (1); atrial heart septal defect 4 (1); cataract 27 (2); brachydactyly type B1 (1); brachydactyly type E1 (2); brachydactyly type B2 (1); brachydactyly type E2 (1); brachydactyly type A1C (1); brachydactyly type A1D (1); thalassemia (147); primary hypertrophic osteoarthropathy (3); Marfan syndrome (100); Kallmann syndrome (12); inherited metabolic disorder (3021); BOCKENHEIMER SYNDROME (1); Nervous System Heredodegenerative Disorders (1214); Familial Dysalbuminemic Hyperthyroxinemia (1); Hereditary Eye Diseases (639); Aquaporin 1 Deficiency (1); Familial Hemophagocytic Lymphohistiocytoses (9); Familial Mixed Cryoglobulinemia (1); Sacral Agenesis with Vertebral Anomalies (1); Laminopathies (50); Congenital Hepatic Fibrosis (5); Nonimmune Chronic Idiopathic Neutropenia, Adult (2); Hereditary Neoplastic Syndromes (617); Genetic Skin Diseases (737); Familial Cirrhosis (1); Dwarfism (858); Congenital Pain Insensitivity (21)
Further genes annotated only to more specific terms: 3870
Evidence codes: EXP inferred from experiment; IAGP association of genotype and phenotype; ISO sequence orthology

Genes annotated directly, continued:
- PCYT1A (phosphate cytidylyltransferase 1A, choline): IAGP from ClinVar; IAGP from ClinVar PMID:28492532
- TREM2: IAGP from ClinVar; IAGP from ClinVar PMID:28492532
- SMCHD1: IAGP from ClinVar; IAGP from ClinVar PMID:25741868; IAGP from ClinVar PMID:28492532
- CLCN3: IAGP from ClinVar; IAGP from ClinVar PMID:17652080; IAGP from ClinVar PMID:28492532; 1 more
- ADAMTSL4: IAGP from ClinVar; IAGP from ClinVar PMID:25741868; IAGP from ClinVar PMID:28492532
- CUX1: IAGP from ClinVar; IAGP from ClinVar PMID:25741868; IAGP from ClinVar PMID:28492532
- CNNM2: IAGP from ClinVar; IAGP from ClinVar PMID:25741868; IAGP from ClinVar PMID:28492532
- GATAD2B (GATA zinc finger domain containing 2B): IAGP from ClinVar; IAGP from ClinVar PMID:23033978; IAGP from ClinVar PMID:25741868; 3 more
- MTR: IAGP from ClinVar; IAGP from ClinVar PMID:12068375; IAGP from ClinVar PMID:28492532
- SLC6A19: IAGP from ClinVar; IAGP from ClinVar PMID:25741868; IAGP from ClinVar PMID:28492532
- ATP13A2 (ATPase cation transporting 13A2): IAGP from ClinVar; IAGP from ClinVar PMID:16964263; IAGP from ClinVar PMID:18414213; 5 more
- CEP104: IAGP from ClinVar; IAGP from ClinVar PMID:25741868; IAGP from ClinVar PMID:28492532
- CSNK2B: IAGP from ClinVar; IAGP from ClinVar PMID:12244125; IAGP from ClinVar PMID:25741868
- SLC27A4 (solute carrier family 27 member 4): IAGP from ClinVar; IAGP from ClinVar PMID:16199547; IAGP from ClinVar PMID:25741868; 1 more
- OLIG2: IAGP from ClinVar PMID:11337472
- PPP3CA: IAGP from ClinVar; IAGP from ClinVar PMID:25741868; IAGP from ClinVar PMID:28492532
- MAST1: IAGP from ClinVar; IAGP from ClinVar PMID:12614677; IAGP from ClinVar PMID:28492532
- FOXG1: IAGP from ClinVar; IAGP from ClinVar PMID:10369754; IAGP from ClinVar PMID:1356269; 7 more
- GLDC: IAGP from ClinVar; IAGP from ClinVar PMID:16450403; IAGP from ClinVar PMID:16601880; 3 more
- WAS: IAGP from ClinVar; IAGP from ClinVar PMID:25741868; IAGP from ClinVar PMID:28492532
- HGD: IAGP from ClinVar; IAGP from ClinVar PMID:25741868
- NRCAM: IAGP from ClinVar; IAGP from ClinVar PMID:25741868
- ALG3 (ALG3 alpha-1,3- mannosyltransferase): IAGP from ClinVar; IAGP from ClinVar PMID:25741868; IAGP from ClinVar PMID:28492532
- AGPS: IAGP from ClinVar; IAGP from ClinVar PMID:25741868; IAGP from ClinVar PMID:28492532
- SLC25A4: IAGP from ClinVar; IAGP from ClinVar PMID:25741868; IAGP from ClinVar PMID:28492532
- ARCN1: IAGP from ClinVar; IAGP from ClinVar PMID:25741868; IAGP from ClinVar PMID:28492532
- CTNND2: IAGP from ClinVar; IAGP from ClinVar PMID:12835311; IAGP from ClinVar PMID:25741868
- SLC4A4: IAGP from ClinVar; IAGP from ClinVar PMID:25741868
- XIAP: IAGP from ClinVar; IAGP from ClinVar PMID:28492532
- SURF1: IAGP from ClinVar; IAGP from ClinVar PMID:10443880; IAGP from ClinVar PMID:25741868; 1 more
- RAC1: IAGP from ClinVar; IAGP from ClinVar PMID:10462759; IAGP from ClinVar PMID:25741868
- IDUA: IAGP from ClinVar; IAGP from ClinVar PMID:11735025; IAGP from ClinVar PMID:25741868; 1 more
- EBF3: IAGP from ClinVar; IAGP from ClinVar PMID:19627984; IAGP from ClinVar PMID:25741868; 2 more
- HECW2: IAGP from ClinVar; IAGP from ClinVar PMID:23545411; IAGP from ClinVar PMID:25741868; 2 more
- CNGB3: IAGP from ClinVar; IAGP from ClinVar PMID:28492532
- NKAP: IAGP from ClinVar; IAGP from ClinVar PMID:25741868; IAGP from ClinVar PMID:31587868
- FAM111B: IAGP from ClinVar; IAGP from ClinVar PMID:25741868
- ELN: IAGP from ClinVar; IAGP from ClinVar PMID:10190538; IAGP from ClinVar PMID:11175284; 2 more
- RBP4: IAGP from ClinVar; IAGP from ClinVar PMID:28492532
- CA8: IAGP from ClinVar; IAGP from ClinVar PMID:25741868
- MAG: IAGP from ClinVar; IAGP from ClinVar PMID:28492532
- MID1: IAGP from ClinVar; IAGP from ClinVar PMID:25741868; IAGP from ClinVar PMID:28492532
- PNPLA2: IAGP from ClinVar; IAGP from ClinVar PMID:16199547; IAGP from ClinVar PMID:17187067; 2 more
- BFSP1: IAGP from ClinVar; IAGP from ClinVar PMID:28492532
- UNC80: IAGP from ClinVar; IAGP from ClinVar PMID:16199547; IAGP from ClinVar PMID:25741868; 2 more
- CTNNB1: IAGP from ClinVar; IAGP from ClinVar PMID:21903672; IAGP from ClinVar PMID:23033978; 4 more
- TRAF7: IAGP from ClinVar; IAGP from ClinVar PMID:25741868
- SCN5A: IAGP from ClinVar PMID:10471492
- IFIH1: IAGP from ClinVar; IAGP from ClinVar PMID:25620204; IAGP from ClinVar PMID:25741868; 1 more
- PXDN: IAGP from ClinVar; IAGP from ClinVar PMID:25741868; IAGP from ClinVar PMID:28492532
- CLDN19: IAGP from ClinVar; IAGP from ClinVar PMID:25741868
- CCN6: IAGP from ClinVar; IAGP from ClinVar PMID:22791401; IAGP from ClinVar PMID:28492532
- WHRN: IAGP from ClinVar; IAGP from ClinVar PMID:25741868; IAGP from ClinVar PMID:28492532
- BCHE: IAGP from ClinVar; IAGP from ClinVar PMID:10446378; IAGP from ClinVar PMID:25741868
- KIAA0586: IAGP from ClinVar; IAGP from ClinVar PMID:17576681; IAGP from ClinVar PMID:25741868; 1 more
- NDUFS2: IAGP from ClinVar; IAGP from ClinVar PMID:25741868
- RP1: IAGP from ClinVar; IAGP from ClinVar PMID:11527933; IAGP from ClinVar PMID:25741868; 1 more
- PAX3: IAGP from ClinVar; IAGP from ClinVar PMID:24033266; IAGP from ClinVar PMID:28492532; 1 more
- PSMC3: IAGP from ClinVar; IAGP from ClinVar PMID:28689658
- MTHFD1: IAGP from ClinVar; IAGP from ClinVar PMID:28492532
- GALT: IAGP from ClinVar; IAGP from ClinVar PMID:10070616; IAGP from ClinVar PMID:10424825; 3 more
- TUBB: IAGP from ClinVar; IAGP from ClinVar PMID:25741868; IAGP from ClinVar PMID:38902939
- FAH: IAGP from ClinVar; IAGP from ClinVar PMID:11278491; IAGP from ClinVar PMID:25741868; 1 more
- ODAD3: IAGP from ClinVar; IAGP from ClinVar PMID:25192045; IAGP from ClinVar PMID:25741868
- MAP1B: IAGP from ClinVar; IAGP from ClinVar PMID:25741868
- COL6A3: IAGP from ClinVar; IAGP from ClinVar PMID:15689448; IAGP from ClinVar PMID:25741868; 1 more
- FOXRED1 (FAD dependent oxidoreductase domain containing 1): IAGP from ClinVar; IAGP from ClinVar PMID:20818383; IAGP from ClinVar PMID:25741868; 1 more
- TNRC6B: IAGP from ClinVar; IAGP from ClinVar PMID:25741868
- B2M: IAGP from ClinVar; IAGP from ClinVar PMID:25741868; IAGP from ClinVar PMID:28492532
- TNXB: IAGP from ClinVar PMID:11642233
- GMNN: IAGP from ClinVar; IAGP from ClinVar PMID:28492532
- UBA1: IAGP from ClinVar; IAGP from ClinVar PMID:25741868; IAGP from ClinVar PMID:28492532
- SLC33A1 (solute carrier family 33 member 1): IAGP from ClinVar; IAGP from ClinVar PMID:25741868; IAGP from ClinVar PMID:28492532
- MBD4 (methyl-CpG binding domain 4, DNA glycosylase): IAGP from ClinVar; IAGP from ClinVar PMID:25741868; IAGP from ClinVar PMID:28492532
- NDUFA9: IAGP from ClinVar; IAGP from ClinVar PMID:17576681; IAGP from ClinVar PMID:28492532
- MRPS22: IAGP from ClinVar; IAGP from ClinVar PMID:25741868; IAGP from ClinVar PMID:28492532
- TRMU: IAGP from ClinVar; IAGP from ClinVar PMID:19732863; IAGP from ClinVar PMID:25741868; 1 more
- NPHS2: IAGP from ClinVar; IAGP from ClinVar PMID:11805166; IAGP from ClinVar PMID:17899208; 1 more
- TNFRSF11B: IAGP from ClinVar; IAGP from ClinVar PMID:28492532
- SCAPER: IAGP from ClinVar; IAGP from ClinVar PMID:25741868
- TCOF1: IAGP from ClinVar; IAGP from ClinVar PMID:25741868; IAGP from ClinVar PMID:26467025; 1 more
- CHMP1A: IAGP from ClinVar; IAGP from ClinVar PMID:28492532
- TRAPPC6B: IAGP from ClinVar; IAGP from ClinVar PMID:28492532
- KCNV2 (potassium voltage-gated channel modifier subfamily V member 2): IAGP from ClinVar; IAGP from ClinVar PMID:16909397; IAGP from ClinVar PMID:28492532
- OPA1: IAGP from ClinVar; IAGP from ClinVar PMID:14961560; IAGP from ClinVar PMID:17722006; 2 more
- GJA8: IAGP from ClinVar; IAGP from ClinVar PMID:16604058; IAGP from ClinVar PMID:26694549; 1 more
- TGFB2: IAGP from ClinVar PMID:25741868
- ALS2: IAGP from ClinVar; IAGP from ClinVar PMID:11586298; IAGP from ClinVar PMID:25131622; 3 more
- MAP3K20 (mitogen-activated protein kinase kinase kinase 20): IAGP from ClinVar PMID:28492532
- SHANK3: IAGP from ClinVar; IAGP from ClinVar PMID:11431708; IAGP from ClinVar PMID:17173049; 6 more
- PORCN: IAGP from ClinVar; IAGP from ClinVar PMID:17546030; IAGP from ClinVar PMID:25640089; 1 more
- ASAH1: IAGP from ClinVar; IAGP from ClinVar PMID:28492532
- GCM2: IAGP from ClinVar; IAGP from ClinVar PMID:19940031; IAGP from ClinVar PMID:25741868; 2 more
- TUBB3: IAGP from ClinVar; IAGP from ClinVar PMID:20829227; IAGP from ClinVar PMID:25741868; 1 more
- DNAJC21: IAGP from ClinVar; IAGP from ClinVar PMID:25741868; IAGP from ClinVar PMID:28492532
- ALDH18A1: IAGP from ClinVar; IAGP from ClinVar PMID:17576681; IAGP from ClinVar PMID:21739576; 3 more
- PIGA: IAGP from ClinVar; IAGP from ClinVar PMID:10087994; IAGP from ClinVar PMID:24706016; 3 more
- NIPA1: IAGP from ClinVar; IAGP from ClinVar PMID:28492532
- AP2M1: IAGP from ClinVar; IAGP from ClinVar PMID:25741868; IAGP from ClinVar PMID:28492532
- COQ4: IAGP from ClinVar; IAGP from ClinVar PMID:25658047; IAGP from ClinVar PMID:25741868; 2 more
- STIL: IAGP from ClinVar; IAGP from ClinVar PMID:23772360
- SULT2B1 (sulfotransferase family 2B member 1): IAGP from ClinVar; IAGP from ClinVar PMID:28492532
- FOXN1: IAGP from ClinVar; IAGP from ClinVar PMID:28492532
- ANKRD17: IAGP from ClinVar; IAGP from ClinVar PMID:25741868; IAGP from ClinVar PMID:28492532
- BBS10: IAGP from ClinVar; IAGP from ClinVar PMID:12083524; IAGP from ClinVar PMID:21052717; 3 more
- KLHL40: IAGP from ClinVar; IAGP from ClinVar PMID:25741868; IAGP from ClinVar PMID:26467025; 1 more
- SNRPB: IAGP from ClinVar; IAGP from ClinVar PMID:28492532
- ACADM: IAGP from ClinVar; IAGP from ClinVar PMID:11346377; IAGP from ClinVar PMID:25741868; 2 more
- CHRNB1: IAGP from ClinVar; IAGP from ClinVar PMID:28492532
- CRADD (CARD and death domain containing adaptor protein): IAGP from ClinVar; IAGP from ClinVar PMID:25741868; IAGP from ClinVar PMID:28492532
- EFL1: IAGP from ClinVar; IAGP from ClinVar PMID:17576681; IAGP from ClinVar PMID:28492532
- FREM2: IAGP from ClinVar; IAGP from ClinVar PMID:25741868; IAGP from ClinVar PMID:28492532
- HIKESHI: IAGP from ClinVar; IAGP from ClinVar PMID:25760597
- TRPC6 (transient receptor potential cation channel subfamily C member 6): IAGP from ClinVar; IAGP from ClinVar PMID:25741868
- NDUFAF3: IAGP from ClinVar; IAGP from ClinVar PMID:25741868
- ACADS: IAGP from ClinVar; IAGP from ClinVar PMID:14506246; IAGP from ClinVar PMID:19800078; 1 more
- P4HB: IAGP from ClinVar; IAGP from ClinVar PMID:28492532
- DOK7: IAGP from ClinVar; IAGP from ClinVar PMID:16794080; IAGP from ClinVar PMID:16917026; 2 more
- CCBE1: IAGP from ClinVar; IAGP from ClinVar PMID:16199547; IAGP from ClinVar PMID:28492532
- IL12RB1: IAGP from ClinVar; IAGP from ClinVar PMID:25741868; IAGP from ClinVar PMID:28492532
- GHSR (growth hormone secretagogue receptor): IAGP from ClinVar; IAGP from ClinVar PMID:14715843; IAGP from ClinVar PMID:19789204; 1 more
- OTC: IAGP from ClinVar; IAGP from ClinVar PMID:10799432; IAGP from ClinVar PMID:12083811; 3 more
- PNPLA6: IAGP from ClinVar; IAGP from ClinVar PMID:25133958; IAGP from ClinVar PMID:25741868; 1 more
- POPDC1: IAGP from ClinVar; IAGP from ClinVar PMID:25741868
- MBTPS1: IAGP from ClinVar; IAGP from ClinVar PMID:28492532
- ASL: IAGP from ClinVar; IAGP from ClinVar PMID:11747432; IAGP from ClinVar PMID:25741868; 1 more
- TTBK2: IAGP from ClinVar; IAGP from ClinVar PMID:25741868; IAGP from ClinVar PMID:26467025; 1 more
- KIF14 (kinesin family member 14): IAGP from ClinVar; IAGP from ClinVar PMID:25741868; IAGP from ClinVar PMID:28492532
- CIB2: IAGP from ClinVar; IAGP from ClinVar PMID:28492532
- ENO3: IAGP from ClinVar; IAGP from ClinVar PMID:28492532
- PKD1L1: IAGP from ClinVar; IAGP from ClinVar PMID:25741868; IAGP from ClinVar PMID:28492532
- HPS6: IAGP from ClinVar; IAGP from ClinVar PMID:25741868; IAGP from ClinVar PMID:28492532
- CPT1A: IAGP from ClinVar; IAGP from ClinVar PMID:17576681; IAGP from ClinVar PMID:25741868; 1 more
- SERAC1: IAGP from ClinVar; IAGP from ClinVar PMID:17576681; IAGP from ClinVar PMID:25741868; 1 more
- TRMT5 (tRNA methyltransferase 5): IAGP from ClinVar; IAGP from ClinVar PMID:25741868; IAGP from ClinVar PMID:28492532
- XYLT2: IAGP from ClinVar; IAGP from ClinVar PMID:26027496; IAGP from ClinVar PMID:28492532
- RMND1 (required for meiotic nuclear division 1 homolog): IAGP from ClinVar; IAGP from ClinVar PMID:17576681; IAGP from ClinVar PMID:24033266; 3 more
- WIPF1: IAGP from ClinVar; IAGP from ClinVar PMID:28492532
- SLITRK6: IAGP from ClinVar; IAGP from ClinVar PMID:28492532
- HADHA: IAGP from ClinVar; IAGP from ClinVar PMID:28492532
- KRIT1: IAGP from ClinVar; IAGP from ClinVar PMID:10508515; IAGP from ClinVar PMID:25741868; 2 more
- KAT8 (lysine acetyltransferase 8): IAGP from ClinVar; IAGP from ClinVar PMID:33057194
- EVC2: IAGP from ClinVar; IAGP from ClinVar PMID:12468274; IAGP from ClinVar PMID:25741868; 1 more
- SLC25A1: IAGP from ClinVar; IAGP from ClinVar PMID:17576681; IAGP from ClinVar PMID:28492532
- GCNT2: IAGP from ClinVar; IAGP from ClinVar PMID:25741868
- SLC25A42: IAGP from ClinVar; IAGP from ClinVar PMID:28492532
- NLGN1: IAGP from ClinVar; IAGP from ClinVar PMID:25741868
- FAM20A: IAGP from ClinVar; IAGP from ClinVar PMID:25741868; IAGP from ClinVar PMID:28492532
- TARS2: IAGP from ClinVar; IAGP from ClinVar PMID:25741868; IAGP from ClinVar PMID:28492532
- ITGA6: IAGP from ClinVar; IAGP from ClinVar PMID:25741868
- LMBR1: IAGP from ClinVar; IAGP from ClinVar PMID:25741868; IAGP from ClinVar PMID:28492532
- RAB18: IAGP from ClinVar; IAGP from ClinVar PMID:28492532
- FBXO11: IAGP from ClinVar; IAGP from ClinVar PMID:28492532; IAGP from ClinVar PMID:30679813
- TCF12: IAGP from ClinVar; IAGP from ClinVar PMID:23354436; IAGP from ClinVar PMID:28492532; 1 more
- SSR4: IAGP from ClinVar; IAGP from ClinVar PMID:28492532; IAGP from ClinVar PMID:39653760
- FA2H: IAGP from ClinVar; IAGP from ClinVar PMID:17576681; IAGP from ClinVar PMID:25741868; 2 more
- ELANE: IAGP from ClinVar; IAGP from ClinVar PMID:25741868; IAGP from ClinVar PMID:28492532
- SCN11A (sodium voltage-gated channel alpha subunit 11): IAGP from ClinVar; IAGP from ClinVar PMID:17576681; IAGP from ClinVar PMID:24776970; 3 more
- C3: IAGP from ClinVar; IAGP from ClinVar PMID:17634448; IAGP from ClinVar PMID:25741868; 1 more
- CPT2: IAGP from ClinVar; IAGP from ClinVar PMID:10090476; IAGP from ClinVar PMID:1528846; 2 more
- COL1A2: IAGP from ClinVar; IAGP from ClinVar PMID:11288717; IAGP from ClinVar PMID:17576681
- LIAS: IAGP from ClinVar; IAGP from ClinVar PMID:17576681; IAGP from ClinVar PMID:25741868; 2 more
- BRD4: IAGP from ClinVar; IAGP from ClinVar PMID:28492532
- TNFRSF11A (TNF receptor superfamily member 11a): IAGP from ClinVar; IAGP from ClinVar PMID:28492532
- CLN6 (CLN6 transmembrane ER protein): IAGP from ClinVar; IAGP from ClinVar PMID:21990111; IAGP from ClinVar PMID:25741868; 2 more
- PIGO: IAGP from ClinVar; IAGP from ClinVar PMID:22683086; IAGP from ClinVar PMID:25741868; 2 more
- HCCS: IAGP from ClinVar; IAGP from ClinVar PMID:25741868; IAGP from ClinVar PMID:28492532
- DPF2: IAGP from ClinVar; IAGP from ClinVar PMID:25741868; IAGP from ClinVar PMID:28492532; 2 more
- PSTPIP1 (proline-serine-threonine phosphatase interacting protein 1): IAGP from ClinVar; IAGP from ClinVar PMID:25741868; IAGP from ClinVar PMID:28492532
- SLC34A1: IAGP from ClinVar; IAGP from ClinVar PMID:25741868; IAGP from ClinVar PMID:28492532
- SAMHD1: IAGP from ClinVar; IAGP from ClinVar PMID:16199547; IAGP from ClinVar PMID:28492532; 2 more
- CAD: IAGP from ClinVar; IAGP from ClinVar PMID:25741868; IAGP from ClinVar PMID:28492532
- FSHR: IAGP from ClinVar; IAGP from ClinVar PMID:25741868
- PCBD1: IAGP from ClinVar; IAGP from ClinVar PMID:25741868; IAGP from ClinVar PMID:28492532
- PROKR2: IAGP from ClinVar; IAGP from ClinVar PMID:11259612; IAGP from ClinVar PMID:25741868; 1 more
- SYNJ1: IAGP from ClinVar; IAGP from ClinVar PMID:25741868; IAGP from ClinVar PMID:26467025; 1 more
- TWNK: IAGP from ClinVar; IAGP from ClinVar PMID:25741868; IAGP from ClinVar PMID:28492532
- SLC3A1: IAGP from ClinVar; IAGP from ClinVar PMID:25741868; IAGP from ClinVar PMID:28492532
- PRX: IAGP from ClinVar; IAGP from ClinVar PMID:11133365; IAGP from ClinVar PMID:23056405; 7 more
- MIPEP: IAGP from ClinVar; IAGP from ClinVar PMID:24033266; IAGP from ClinVar PMID:25741868; 1 more
- MKS1: IAGP from ClinVar; IAGP from ClinVar PMID:16415886; IAGP from ClinVar PMID:25741868; 1 more
- JAK1: IAGP from ClinVar; IAGP from ClinVar PMID:25741868; IAGP from ClinVar PMID:28492532
- COQ6: IAGP from ClinVar; IAGP from ClinVar PMID:25741868
- USH1G: IAGP from ClinVar; IAGP from ClinVar PMID:25741868; IAGP from ClinVar PMID:28492532
- EDNRA (endothelin receptor type A): IAGP from ClinVar; IAGP from ClinVar PMID:28492532
- SPART: IAGP from ClinVar; IAGP from ClinVar PMID:25741868; IAGP from ClinVar PMID:28492532
- QARS1: IAGP from ClinVar; IAGP from ClinVar PMID:17576681; IAGP from ClinVar PMID:24656866; 2 more
- ZMYND10 (zinc finger MYND-type containing 10): IAGP from ClinVar; IAGP from ClinVar PMID:28492532
- CIC: IAGP from ClinVar; IAGP from ClinVar PMID:25741868; IAGP from ClinVar PMID:28492532; 1 more
- GMPPB: IAGP from ClinVar; IAGP from ClinVar PMID:17576681; IAGP from ClinVar PMID:23768512; 1 more
- EMILIN1: IAGP from ClinVar; IAGP from ClinVar PMID:25741868
- CAPN5: IAGP from ClinVar; IAGP from ClinVar PMID:25741868; IAGP from ClinVar PMID:28492532
- CDAN1: IAGP from ClinVar; IAGP from ClinVar PMID:25741868; IAGP from ClinVar PMID:28492532
- DBT: IAGP from ClinVar; IAGP from ClinVar PMID:17576681; IAGP from ClinVar PMID:25741868
- IDS (iduronate 2-sulfatase): IAGP from ClinVar; IAGP from ClinVar PMID:10671065; IAGP from ClinVar PMID:11858372; 8 more
- MYO3A: IAGP from ClinVar; IAGP from ClinVar PMID:24033266; IAGP from ClinVar PMID:25741868; 1 more
- ATP6AP1: IAGP from ClinVar; IAGP from ClinVar PMID:17576681; IAGP from ClinVar PMID:28492532
- SLC25A15: IAGP from ClinVar; IAGP from ClinVar PMID:25741868; IAGP from ClinVar PMID:28492532
- SYN1: IAGP from ClinVar; IAGP from ClinVar PMID:15071120; IAGP from ClinVar PMID:25741868; 1 more
- ALAS2: IAGP from ClinVar; IAGP from ClinVar PMID:24829177; IAGP from ClinVar PMID:25741868; 1 more
- DDX41: IAGP from ClinVar; IAGP from ClinVar PMID:16199547; IAGP from ClinVar PMID:17576681; 13 more
- DMD: IAGP from ClinVar PMID:28492532
- HCN1: IAGP from ClinVar; IAGP from ClinVar PMID:20437590; IAGP from ClinVar PMID:24747641; 4 more
- ATP7A: IAGP from ClinVar; IAGP from ClinVar PMID:10570920; IAGP from ClinVar PMID:16083905; 3 more
- IFNGR2: IAGP from ClinVar; IAGP from ClinVar PMID:28492532
- ABCC2: IAGP from ClinVar; IAGP from ClinVar PMID:28492532
- MGAT2: IAGP from ClinVar; IAGP from ClinVar PMID:25741868; IAGP from ClinVar PMID:28492532
- PPP2CA: IAGP from ClinVar; IAGP from ClinVar PMID:31131953
- HLCS: IAGP from ClinVar; IAGP from ClinVar PMID:24033266; IAGP from ClinVar PMID:25741868; 1 more
- CHUK: IAGP from ClinVar; IAGP from ClinVar PMID:28492532
- CNGA3: IAGP from ClinVar; IAGP from ClinVar PMID:11536077; IAGP from ClinVar PMID:17693388
- SPTAN1: IAGP from ClinVar; IAGP from ClinVar PMID:11911890; IAGP from ClinVar PMID:17331725; 6 more
- ARFGEF1: IAGP from ClinVar; IAGP from ClinVar PMID:25741868; IAGP from ClinVar PMID:34113008
- FKBP10: IAGP from ClinVar; IAGP from ClinVar PMID:25741868; IAGP from ClinVar PMID:28492532
- CA2: IAGP from ClinVar; IAGP from ClinVar PMID:25741868; IAGP from ClinVar PMID:28492532
- HGSNAT: IAGP from ClinVar; IAGP from ClinVar PMID:16199547; IAGP from ClinVar PMID:21910976; 2 more
- COL18A1: IAGP from ClinVar; IAGP from ClinVar PMID:25741868; IAGP from ClinVar PMID:28492532; 1 more
- SH2B3 (SH2B adaptor protein 3): IAGP from ClinVar; IAGP from ClinVar PMID:25741868
- SPTLC2: IAGP from ClinVar; IAGP from ClinVar PMID:25741868; IAGP from ClinVar PMID:28492532
- SETBP1: IAGP from ClinVar; IAGP from ClinVar PMID:20436468; IAGP from ClinVar PMID:25741868; 1 more
- NAGS (N-acetylglutamate synthase): IAGP from ClinVar; IAGP from ClinVar PMID:12594532; IAGP from ClinVar PMID:15050968; 1 more
- BCKDHB (branched chain keto acid dehydrogenase E1 subunit beta): IAGP from ClinVar; IAGP from ClinVar PMID:28492532
- CD3D: IAGP from ClinVar; IAGP from ClinVar PMID:28492532
- PIGN: IAGP from ClinVar; IAGP from ClinVar PMID:16199547; IAGP from ClinVar PMID:24033266; 4 more
- UBE3A: IAGP from ClinVar; IAGP from ClinVar PMID:15263005; IAGP from ClinVar PMID:25212744; 3 more
- LMNA: IAGP from ClinVar; IAGP from ClinVar PMID:10908904
- CHCHD10: IAGP from ClinVar; IAGP from ClinVar PMID:25155093; IAGP from ClinVar PMID:25726362; 2 more
- H3-3B: IAGP from ClinVar; IAGP from ClinVar PMID:25741868; IAGP from ClinVar PMID:28492532; 1 more
- GNS: IAGP from ClinVar; IAGP from ClinVar PMID:28492532; IAGP from ClinVar PMID:35982159
- ALAD: IAGP from ClinVar; IAGP from ClinVar PMID:28492532
- TRAK1: IAGP from ClinVar; IAGP from ClinVar PMID:25741868; IAGP from ClinVar PMID:28492532
- NPHP1: IAGP from ClinVar; IAGP from ClinVar PMID:25741868; IAGP from ClinVar PMID:28492532
- SMC1A: IAGP from ClinVar; IAGP from ClinVar PMID:11532960; IAGP from ClinVar PMID:19701948; 5 more
- ORC1: IAGP from ClinVar; IAGP from ClinVar PMID:16199547; IAGP from ClinVar PMID:21358631; 1 more
- RAB11B: IAGP from ClinVar; IAGP from ClinVar PMID:25741868
- POLG: IAGP from ClinVar; IAGP from ClinVar PMID:11431686; IAGP from ClinVar PMID:11555352; 20 more
- ADK: IAGP from ClinVar; IAGP from ClinVar PMID:25741868; IAGP from ClinVar PMID:28492532
- FTO: IAGP from ClinVar; IAGP from ClinVar PMID:25741868; IAGP from ClinVar PMID:28492532
- WDR45: IAGP from ClinVar; IAGP from ClinVar PMID:23176820; IAGP from ClinVar PMID:25363768; 2 more
- CSGALNACT1: IAGP from ClinVar; IAGP from ClinVar PMID:28492532
- DYNC1H1: IAGP from ClinVar; IAGP from ClinVar PMID:10862709; IAGP from ClinVar PMID:11250194; 18 more
- GABRD: IAGP from ClinVar; IAGP from ClinVar PMID:28492532
- NLRP1 (NLR family pyrin domain containing 1): IAGP from ClinVar; IAGP from ClinVar PMID:25741868; IAGP from ClinVar PMID:28492532
- KMT2B: IAGP from ClinVar; IAGP from ClinVar PMID:25405613; IAGP from ClinVar PMID:25741868; 2 more
- SLC29A3: IAGP from ClinVar; IAGP from ClinVar PMID:28492532
- CTNNA2: IAGP from ClinVar; IAGP from ClinVar PMID:25741868
- ABCB6: IAGP from ClinVar; IAGP from ClinVar PMID:28492532
- INSL3: IAGP from ClinVar; IAGP from ClinVar PMID:11095425
- FGF12: IAGP from ClinVar; IAGP from ClinVar PMID:28492532
- NDUFA10: IAGP from ClinVar; IAGP from ClinVar PMID:25741868; IAGP from ClinVar PMID:28492532; 1 more
- MPI: IAGP from ClinVar; IAGP from ClinVar PMID:28492532
- MCIDAS: IAGP from ClinVar; IAGP from ClinVar PMID:28492532
- ARHGEF18: IAGP from ClinVar; IAGP from ClinVar PMID:28492532
- STAG1: IAGP from ClinVar; IAGP from ClinVar PMID:25741868; IAGP from ClinVar PMID:28492532
- MMP2: IAGP from ClinVar; IAGP from ClinVar PMID:28492532
- HMGCS2: IAGP from ClinVar; IAGP from ClinVar PMID:25741868; IAGP from ClinVar PMID:28492532
- LRRK2 (leucine rich repeat kinase 2): IAGP from ClinVar; IAGP from ClinVar PMID:16172858; IAGP from ClinVar PMID:25741868; 1 more
- HYDIN: IAGP from ClinVar; IAGP from ClinVar PMID:25741868
- NOVA2: IAGP from ClinVar; IAGP from ClinVar PMID:25741868
- MYO18B: IAGP from ClinVar; IAGP from ClinVar PMID:25741868; IAGP from ClinVar PMID:28492532
- SERPINA6: IAGP from ClinVar; IAGP from ClinVar PMID:25741868
- PIGQ: IAGP from ClinVar; IAGP from ClinVar PMID:16199547; IAGP from ClinVar PMID:25741868; 1 more
- NSD2: IAGP from ClinVar; IAGP from ClinVar PMID:25188243; IAGP from ClinVar PMID:25741868; 1 more
- RAD21: IAGP from ClinVar; IAGP from ClinVar PMID:17576681; IAGP from ClinVar PMID:24378232; 3 more
- POLR2A: IAGP from ClinVar; IAGP from ClinVar PMID:19344873; IAGP from ClinVar PMID:25741868; 1 more
- NRROS: IAGP from ClinVar; IAGP from ClinVar PMID:25741868
- CEP152: IAGP from ClinVar; IAGP from ClinVar PMID:16199547; IAGP from ClinVar PMID:25741868; 1 more
- EXTL3: IAGP from ClinVar; IAGP from ClinVar PMID:25741868; IAGP from ClinVar PMID:28492532
- CP: IAGP from ClinVar; IAGP from ClinVar PMID:16629161; IAGP from ClinVar PMID:25741868; 1 more
- IHH: IAGP from ClinVar; IAGP from ClinVar PMID:12632327; IAGP from ClinVar PMID:28492532
- ZMYM3: IAGP from ClinVar; IAGP from ClinVar PMID:28492532; IAGP from ClinVar PMID:36413997
- B4GAT1 (beta-1,4-glucuronyltransferase 1): IAGP from ClinVar; IAGP from ClinVar PMID:25741868; IAGP from ClinVar PMID:28492532
- EXPH5 (exophilin 5): IAGP from ClinVar; IAGP from ClinVar PMID:25741868; IAGP from ClinVar PMID:28492532
- DNM1: IAGP from ClinVar; IAGP from ClinVar PMID:15040446; IAGP from ClinVar PMID:17576681; 3 more
- CERKL: IAGP from ClinVar; IAGP from ClinVar PMID:28492532
- SLC39A13: IAGP from ClinVar; IAGP from ClinVar PMID:25741868; IAGP from ClinVar PMID:28492532
- DIS3L2: IAGP from ClinVar; IAGP from ClinVar PMID:25741868; IAGP from ClinVar PMID:28492532
- PEX11B: IAGP from ClinVar; IAGP from ClinVar PMID:28492532
- STAT2: IAGP from ClinVar; IAGP from ClinVar PMID:25741868; IAGP from ClinVar PMID:28492532
- CHRNB2: IAGP from ClinVar; IAGP from ClinVar PMID:11906688; IAGP from ClinVar PMID:17576681; 5 more
- HSPB1 (heat shock protein family B (small) member 1): IAGP from ClinVar; IAGP from ClinVar PMID:15122254; IAGP from ClinVar PMID:17576681; 6 more
- BBS12: IAGP from ClinVar; IAGP from ClinVar PMID:25741868; IAGP from ClinVar PMID:28492532
- SLC52A2: IAGP from ClinVar; IAGP from ClinVar PMID:22864630; IAGP from ClinVar PMID:24033266; 4 more
- PEX6: IAGP from ClinVar; IAGP from ClinVar PMID:10408779; IAGP from ClinVar PMID:15542397; 2 more
